Organism: Drosophila melanogaster
Source: Gene Ontology annotations
Aspect: molecular function
Evidence codes: ISS sequence or structural similarity

Genes annotated directly (2):
- Peritrophin-15a (Peritrophin-15a): enables, ISS PMID:11278497
- Peritrophin-15b (Peritrophin-15b): enables, ISS PMID:11278497

GO term: structural constituent of peritrophic membrane
The action of a molecule that contributes to the structural integrity of the peritrophic membrane, a tubular sheath of cuticle that shields the epithelial cells of the midgut from the gut contents. An example of this is found in Drosophila melanogaster.
Identifier: GO:0016490
Parent terms: is a structural molecule activity
